# Crp

Organism: Mus musculus
Source: miEAA, miRTarBase mature

microRNAs (7):
mmu-miR-344e-3p, mmu-miR-466b-3p, mmu-miR-466c-3p, mmu-miR-410-3p, mmu-miR-5098, mmu-miR-344d-3p, mmu-miR-466p-3p
